# Congenital Cystic Kidney Disease

Organism: Homo sapiens
Source: Harmonizome dataset DisGeNET Gene-Disease Associations
Set type: disease
Association: gene-disease associations curated from genetic association studies
Measurement: genetic association by data aggregation from genome-wide association and other genetic association studies

Genes (30):
TMEM67 TFAP2A CC2D2A STX11 PKD2 CYS1 AGT NEK8 GLIS2 XPNPEP3 INVS KIF3A ARF4 GPSM1 IFT25 PRKD1 TNF GLIS3 HIF1A MKS1 RPGRIP1L MTOR IL6 HNF1B CPQ
DNAAF1 NPHP3 ANKS6 TBC1D32 B9D1

Link: https://www.disgenet.org/browser/0/1/0/C0311245
